Organism: Homo sapiens
Source: Harmonizome dataset Reactome Pathways 2014
Set type: pathway

Genes (128):
- AAAS (aladin WD repeat nucleoporin)
- AP1B1 (adaptor related protein complex 1 subunit beta 1)
- AP1G1 (adaptor related protein complex 1 subunit gamma 1)
- AP1M1 (adaptor related protein complex 1 subunit mu 1)
- AP1M2 (adaptor related protein complex 1 subunit mu 2)
- AP1S1 (adaptor related protein complex 1 subunit sigma 1)
- AP1S2 (adaptor related protein complex 1 subunit sigma 2)
- AP1S3 (adaptor related protein complex 1 subunit sigma 3)
- AP2A1 (adaptor related protein complex 2 subunit alpha 1)
- AP2A2 (adaptor related protein complex 2 subunit alpha 2)
- AP2B1 (adaptor related protein complex 2 subunit beta 1)
- AP2M1 (adaptor related protein complex 2 subunit mu 1)
- AP2S1 (adaptor related protein complex 2 subunit sigma 1)
- APOBEC3G (apolipoprotein B mRNA editing enzyme catalytic subunit 3G)
- ARF1 (ARF GTPase 1)
- ATP6V1H (ATPase H+ transporting V1 subunit H)
- B2M (beta-2-microglobulin)
- BANF1 (barrier to autointegration nuclear assembly factor 1)
- BTRC (beta-transducin repeat containing E3 ubiquitin protein ligase)
- CCNT1 (cyclin T1)
- CD247 (CD247 molecule)
- CD28 (CD28 molecule)
- CD4 (CD4 molecule)
- CD8B (CD8 subunit beta)
- CDK9 (cyclin dependent kinase 9)
- CUL5 (cullin 5)
- DOCK2 (dedicator of cytokinesis 2)
- ELMO1 (engulfment and cell motility 1)
- ELOB (elongin B)
- ELOC (elongin C)
- FYN (FYN proto-oncogene, Src family tyrosine kinase)
- HCK (HCK proto-oncogene, Src family tyrosine kinase)
- HLA-A (major histocompatibility complex, class I, A)
- HMGA1 (high mobility group AT-hook 1)
- KPNA1 (karyopherin subunit alpha 1)
- KPNB1 (karyopherin subunit beta 1)
- LCK (LCK proto-oncogene, Src family tyrosine kinase)
- NPM1 (nucleophosmin 1)
- NUP107 (nucleoporin 107)
- NUP133 (nucleoporin 133)
- NUP153 (nucleoporin 153)
- NUP155 (nucleoporin 155)
- NUP160 (nucleoporin 160)
- NUP188 (nucleoporin 188)
- NUP205 (nucleoporin 205)
- NUP210 (nucleoporin 210)
- NUP214 (nucleoporin 214)
- NUP35 (nucleoporin 35)
- NUP37 (nucleoporin 37)
- NUP42 (nucleoporin 42)
- NUP43 (nucleoporin 43)
- NUP50 (nucleoporin 50)
- NUP54 (nucleoporin 54)
- NUP58 (nucleoporin 58)
- NUP62 (nucleoporin 62)
- NUP85 (nucleoporin 85)
- NUP88 (nucleoporin 88)
- NUP93 (nucleoporin 93)
- NUP98 (nucleoporin 98 and 96 precursor)
- PACS1 (phosphofurin acidic cluster sorting protein 1)
- PAK2 (p21 (RAC1) activated kinase 2)
- POM121 (POM121 transmembrane nucleoporin)
- PPIA (peptidylprolyl isomerase A)
- PSIP1 (PC4 and SRSF1 interacting protein 1)
- PSMA1 (proteasome 20S subunit alpha 1)
- PSMA2 (proteasome 20S subunit alpha 2)
- PSMA3 (proteasome 20S subunit alpha 3)
- PSMA4 (proteasome 20S subunit alpha 4)
- PSMA5 (proteasome 20S subunit alpha 5)
- PSMA6 (proteasome 20S subunit alpha 6)
- PSMA7 (proteasome 20S subunit alpha 7)
- PSMA8 (proteasome 20S subunit alpha 8)
- PSMB1 (proteasome 20S subunit beta 1)
- PSMB10 (proteasome 20S subunit beta 10)
- PSMB11 (proteasome subunit beta 11)
- PSMB2 (proteasome 20S subunit beta 2)
- PSMB3 (proteasome 20S subunit beta 3)
- PSMB4 (proteasome 20S subunit beta 4)
- PSMB5 (proteasome 20S subunit beta 5)
- PSMB6 (proteasome 20S subunit beta 6)
- PSMB7 (proteasome 20S subunit beta 7)
- PSMB8 (proteasome 20S subunit beta 8)
- PSMB9 (proteasome 20S subunit beta 9)
- PSMC1 (proteasome 26S subunit, ATPase 1)
- PSMC2 (proteasome 26S subunit, ATPase 2)
- PSMC3 (proteasome 26S subunit, ATPase 3)
- PSMC4 (proteasome 26S subunit, ATPase 4)
- PSMC5 (proteasome 26S subunit, ATPase 5)
- PSMC6 (proteasome 26S subunit, ATPase 6)
- PSMD1 (proteasome 26S subunit, non-ATPase 1)
- PSMD10 (proteasome 26S subunit, non-ATPase 10)
- PSMD11 (proteasome 26S subunit, non-ATPase 11)
- PSMD12 (proteasome 26S subunit, non-ATPase 12)
- PSMD13 (proteasome 26S subunit, non-ATPase 13)
- PSMD14 (proteasome 26S subunit, non-ATPase 14)
- PSMD2 (proteasome 26S subunit ubiquitin receptor, non-ATPase 2)
- PSMD3 (proteasome 26S subunit, non-ATPase 3)
- PSMD4 (proteasome 26S subunit ubiquitin receptor, non-ATPase 4)
- PSMD5 (proteasome 26S subunit, non-ATPase 5)
- PSMD6 (proteasome 26S subunit, non-ATPase 6)
- PSMD7 (proteasome 26S subunit, non-ATPase 7)
- PSMD8 (proteasome 26S subunit, non-ATPase 8)
- PSMD9 (proteasome 26S subunit, non-ATPase 9)
- PSME1 (proteasome activator subunit 1)
- PSME2 (proteasome activator subunit 2)
- PSME3 (proteasome activator subunit 3)
- PSME4 (proteasome activator subunit 4)
- PSMF1 (proteasome inhibitor subunit 1)
- RAC1 (Rac family small GTPase 1)
- RAE1 (ribonucleic acid export 1)
- RAN (RAN, member RAS oncogene family)
- RANBP1 (RAN binding protein 1)
- RANBP2 (RAN binding protein 2)
- RANGAP1 (Ran GTPase activating protein 1)
- RBX1 (ring-box 1)
- RCC1 (regulator of chromosome condensation 1)
- RPS27A (ribosomal protein S27a)
- SEH1L (SEH1 like nucleoporin)
- SKP1 (S-phase kinase associated protein 1)
- SLC25A4 (solute carrier family 25 member 4)
- SLC25A5 (solute carrier family 25 member 5)
- SLC25A6 (solute carrier family 25 member 6)
- TAT (tyrosine aminotransferase)
- TPR (translocated promoter region, nuclear basket protein)
- UBA52 (ubiquitin A-52 residue ribosomal protein fusion product 1)
- UBB (ubiquitin B)
- UBC (ubiquitin C)
- XPO1 (exportin 1)

Set: Host Interactions of HIV factors
Link: http://www.reactome.org/PathwayBrowser/#/R-HSA-162909
